Apcdd1
Mus musculus, miEAA, miRTarBase mature

microRNAs (7):
- mmu-miR-1955-3p
- mmu-miR-26a-5p
- mmu-miR-301b-3p
- mmu-miR-3083-5p
- mmu-miR-3968
- mmu-miR-3971
- mmu-miR-690
